# GW576609A

Organism: Homo sapiens
Source: DSigDB
Evidence: kinase inhibitor profiling, GSK panel

Targets (2):
- ERBB4 (erb-b2 receptor tyrosine kinase 4): 11.08% of control activity at 0.1uM; 8.69% of control activity at 1uM
- EGFR (epidermal growth factor receptor): 11.92% of control activity at 0.1uM; 0.94% of control activity at 1uM; 4.33% of control activity at 1uM
